Organism: Homo sapiens
Source: Gene Ontology annotations
Aspect: biological process
Evidence codes: IBA biological aspect of ancestor; IDA direct assay; IEA electronic annotation

Genes annotated directly (11):
- DLX3 (distal-less homeobox 3): involved in, IEA
- KRT14 (keratin 14): involved in, IDA PMID:21916889
- KRT16 (keratin 16): involved in, IDA PMID:21916889
- KRT25 (keratin 25): involved in, IDA PMID:21916889
- KRT33B (keratin 33B): involved in, IDA PMID:21916889
- KRT83 (keratin 83): involved in, IDA PMID:21916889
- KRTAP4-3 (keratin associated protein 4-3): involved in, IDA PMID:21916889; IBA
- KRTAP4-5 (keratin associated protein 4-5): involved in, IDA PMID:21916889; IBA
- KRTAP4-7 (keratin associated protein 4-7): involved in, IDA PMID:21916889; IBA
- KRTAP4-8 (keratin associated protein 4-8): involved in, IDA PMID:21916889; IBA
- KRTAP4-9 (keratin associated protein 4-9): involved in, IDA PMID:21916889; IBA

Genes annotated directly: involved in, IBA (6):
KRTAP4-11, KRTAP4-12, KRTAP4-16, KRTAP4-2, KRTAP4-4, LOC100996750

Further genes annotated to more specific terms (31):
ALX4, APCDD1, ATP7A, BCL2, CDH3, DSC1, FGFR2, FOXE1, FOXI3, FUZ, FZD3, GLI2, GNAS, HDAC1, HDAC2, INHBA, KRT17, KRT27, KRT28, KRT71, KRT84, LOC112267897, NSUN2, PDGFA, PLA2G10,
RHBDF2, SOX18, SOX9, TGFB2, TGM3, WNT10A

GO term: hair cycle
The cyclical phases of growth (anagen), regression (catagen), quiescence (telogen), and shedding (exogen) in the life of a hair; one of the collection or mass of filaments growing from the skin of an animal, and forming a covering for a part of the head or for any part or the whole of the body.
Identifier: GO:0042633
Parent terms: is a molting cycle
Child terms with annotated genes: hair cycle process (33)
